Gene list: LU-99A
Species: Homo sapiens
Database: Harmonizome dataset Sanger Dependency Map Cancer Cell Line Proteomics
Link: https://cellmodelpassports.sanger.ac.uk/passports/SIDM01219
Set type: cell line
Association: gene-cell line associations by differential expression of genes across cell lines
Measurement: protein expression by mass spectrometry

Higher abundance (99):
- AACS (acetoacetyl-CoA synthetase)
- ADI1 (acireductone dioxygenase 1)
- AK6 (adenylate kinase 6)
- ANKS1B (ankyrin repeat and sterile alpha motif domain containing 1B)
- BCCIP (BRCA2 and CDKN1A interacting protein)
- C12orf43 (chromosome 12 open reading frame 43)
- C15orf40 (chromosome 15 open reading frame 40)
- CCDC59 (coiled-coil domain containing 59)
- CEP170 (centrosomal protein 170)
- CHLSN (cholesin)
- CORO1C (coronin 1C)
- CPNE3 (copine 3)
- DHX37 (DEAH-box helicase 37)
- DIABLO (diablo IAP-binding mitochondrial protein)
- DPH5 (diphthamide biosynthesis 5)
- ECI2 (enoyl-CoA delta isomerase 2)
- EEIG2 (EEIG family member 2)
- EHD4 (EH domain containing 4)
- EIF6 (eukaryotic translation initiation factor 6)
- FBXO30 (F-box protein 30)
- FOSL1 (FOS like 1, AP-1 transcription factor subunit)
- FOXK1 (forkhead box K1)
- FRRS1 (ferric chelate reductase 1)
- GEMIN4 (gem nuclear organelle associated protein 4)
- GLRX3 (glutaredoxin 3)
- GTPBP4 (GTP binding protein 4)
- HGS (hepatocyte growth factor-regulated tyrosine kinase substrate)
- HIP1R (huntingtin interacting protein 1 related)
- HMGA1 (high mobility group AT-hook 1)
- HSPA4 (heat shock protein family A (Hsp70) member 4)
- ILK (integrin linked kinase)
- JUN (Jun proto-oncogene, AP-1 transcription factor subunit)
- LARP4B (La ribonucleoprotein 4B)
- LIMS1 (LIM zinc finger domain containing 1)
- LOC101928572 (uncharacterized LOC101928572)
- LOC101929355
- LOC105373020 (uncharacterized LOC105373020)
- MATN2 (matrilin 2)
- MCRIP2 (MAPK regulated corepressor interacting protein 2)
- MKI67 (marker of proliferation Ki-67)
- MRPL52 (mitochondrial ribosomal protein L52)
- MVB12A (multivesicular body subunit 12A)
- MYO19 (myosin XIX)
- NAGLU (N-acetyl-alpha-glucosaminidase)
- NCOR2 (nuclear receptor corepressor 2)
- NHLRC2 (NHL repeat containing 2)
- NOSIP (nitric oxide synthase interacting protein)
- NPM1 (nucleophosmin 1)
- NUDCD1 (NudC domain containing 1)
- NUDT5 (nudix hydrolase 5)
- PAX6 (paired box 6)
- PHF3 (PHD finger protein 3)
- PHPT1 (phosphohistidine phosphatase 1)
- PIR (pirin)
- PLIN3 (perilipin 3)
- PPIL1 (peptidylprolyl isomerase like 1)
- PPP1CC (protein phosphatase 1 catalytic subunit gamma)
- PRKAA1 (protein kinase AMP-activated catalytic subunit alpha 1)
- PRPF18 (pre-mRNA processing factor 18)
- PSMD9 (proteasome 26S subunit, non-ATPase 9)
- PTPN23 (protein tyrosine phosphatase non-receptor type 23)
- PTRHD1 (peptidyl-tRNA hydrolase domain containing 1)
- PUF60 (poly(U) binding splicing factor 60)
- PURA (purine rich element binding protein A)
- PXN (paxillin)
- RAB28P1 (RAB28, member RAS oncogene family pseudogene 1)
- RAB35 (RAB35, member RAS oncogene family)
- RBX1 (ring-box 1)
- RMDN1 (regulator of microtubule dynamics 1)
- RPP14 (ribonuclease P/MRP subunit p14)
- RPS3P1 (ribosomal protein S3 pseudogene 1)
- SAAL1 (serum amyloid A like 1)
- SBNO1 (strawberry notch homolog 1)
- SCRN1 (secernin 1)
- SEPHS1 (selenophosphate synthetase 1)
- SIPA1L3 (signal induced proliferation associated 1 like 3)
- SLC35D3 (solute carrier family 35 member D3)
- SNAPC4 (small nuclear RNA activating complex polypeptide 4)
- SNX2 (sorting nexin 2)
- SNX4 (sorting nexin 4)
- SNX6 (sorting nexin 6)
- SRP14 (signal recognition particle 14)
- STAU2 (staufen double-stranded RNA binding protein 2)
- SYT6 (synaptotagmin 6)
- TJAP1 (tight junction associated protein 1)
- TOMM34 (translocase of outer mitochondrial membrane 34)
- TP53BP2 (tumor protein p53 binding protein 2)
- TRIM4 (tripartite motif containing 4)
- TSG101 (tumor susceptibility 101)
- TTC27 (tetratricopeptide repeat domain 27)
- TUBB6 (tubulin beta 6 class V)
- UAP1 (UDP-N-acetylglucosamine pyrophosphorylase 1)
- USP8 (ubiquitin specific peptidase 8)
- VPS37B (VPS37B subunit of ESCRT-I)
- WBP2 (WW domain binding protein 2)
- WBP4 (WW domain binding protein 4)
- ZC2HC1A (zinc finger C2HC-type containing 1A)
- ZCCHC8 (zinc finger CCHC-type containing 8)
- ZFAND1 (zinc finger AN1-type containing 1)

Lower abundance (100):
- ACOX1 (acyl-CoA oxidase 1)
- AIFM1 (apoptosis inducing factor mitochondria associated 1)
- AK3 (adenylate kinase 3)
- ALG13 (ALG13 UDP-N-acetylglucosaminyltransferase subunit)
- ARHGAP21 (Rho GTPase activating protein 21)
- ASB2 (ankyrin repeat and SOCS box containing 2)
- ATP1A2 (ATPase Na+/K+ transporting subunit alpha 2)
- ATP1A3 (ATPase Na+/K+ transporting subunit alpha 3)
- ATP6AP1 (ATPase H+ transporting accessory protein 1)
- BAZ1B (bromodomain adjacent to zinc finger domain 1B)
- BCKDHB (branched chain keto acid dehydrogenase E1 subunit beta)
- CAPZA2 (capping actin protein of muscle Z-line subunit alpha 2)
- CASC3 (CASC3 exon junction complex subunit)
- COPG2 (coat protein complex I subunit gamma 2)
- CXADR (CXADR cell adhesion molecule)
- CXorf38 (chromosome X open reading frame 38)
- DDX28 (DEAD-box helicase 28)
- DHRS1 (dehydrogenase/reductase 1)
- DLD (dihydrolipoamide dehydrogenase)
- DNAJC11 (DnaJ heat shock protein family (Hsp40) member C11)
- DRG2 (developmentally regulated GTP binding protein 2)
- DZIP3 (DAZ interacting zinc finger protein 3)
- ECHDC2 (enoyl-CoA hydratase domain containing 2)
- EP400 (E1A binding protein p400)
- ERI3 (ERI1 exoribonuclease family member 3)
- FAT1 (FAT atypical cadherin 1)
- FECH (ferrochelatase)
- FOSL2 (FOS like 2, AP-1 transcription factor subunit)
- FSAF1 (40S small subunit processome assembly factor 1)
- FUCA2 (alpha-L-fucosidase 2)
- GLE1 (GLE1 RNA export mediator)
- GLS (glutaminase)
- GMEB1 (glucocorticoid modulatory element binding protein 1)
- GSKIP (GSK3B interacting protein)
- GSTK1 (glutathione S-transferase kappa 1)
- GTF2I (general transcription factor IIi)
- HACL2 (2-hydroxyacyl-CoA lyase 2)
- HAUS1 (HAUS augmin like complex subunit 1)
- HMGN3 (high mobility group nucleosomal binding domain 3)
- HYOU1 (hypoxia up-regulated 1)
- IMPACT (impact RWD domain protein)
- INPP4A (inositol polyphosphate-4-phosphatase type I A)
- KIF5C (kinesin family member 5C)
- KIFBP (kinesin family binding protein)
- KRT77 (keratin 77)
- LAMTOR2 (late endosomal/lysosomal adaptor, MAPK and MTOR activator 2)
- LRWD1 (leucine rich repeats and WD repeat domain containing 1)
- MACF1 (microtubule actin crosslinking factor 1)
- MAEA (macrophage erythroblast attacher, E3 ubiquitin ligase)
- MAF1 (MAF1 negative regulator of RNA polymerase III)
- MDH2 (malate dehydrogenase 2)
- MED29 (mediator complex subunit 29)
- MED4 (mediator complex subunit 4)
- MFF (mitochondrial fission factor)
- MFSD1 (major facilitator superfamily domain containing 1)
- MID1 (midline 1)
- MPDZ (multiple PDZ domain crumbs cell polarity complex component)
- MST1R (macrophage stimulating 1 receptor)
- MTCH2 (mitochondrial carrier 2)
- MTG2 (mitochondrial ribosome associated GTPase 2)
- MTRF1 (mitochondrial translation release factor 1)
- NEFL (neurofilament light chain)
- OSBPL6 (oxysterol binding protein like 6)
- PDCD2 (programmed cell death 2)
- PDIA4 (protein disulfide isomerase family A member 4)
- PLEKHA1 (pleckstrin homology domain containing A1)
- PLPP6 (phospholipid phosphatase 6)
- POFUT2 (protein O-fucosyltransferase 2)
- POR (cytochrome p450 oxidoreductase)
- PPM1D (protein phosphatase, Mg2+/Mn2+ dependent 1D)
- PTPN12 (protein tyrosine phosphatase non-receptor type 12)
- RAB11B (RAB11B, member RAS oncogene family)
- RANBP6 (RAN binding protein 6)
- RBM47 (RNA binding motif protein 47)
- RFXAP (regulatory factor X associated protein)
- RNA5SP422 (RNA, 5S ribosomal pseudogene 422)
- RPS6KA1 (ribosomal protein S6 kinase A1)
- SEC24B (SEC24 homolog B, COPII component)
- SLC12A9 (solute carrier family 12 member 9)
- SLC30A9 (solute carrier family 30 member 9)
- SLC9A6 (solute carrier family 9 member A6)
- SMPD4 (sphingomyelin phosphodiesterase 4)
- SSBP1 (single stranded DNA binding protein 1)
- STIM1 (stromal interaction molecule 1)
- SYPL1 (synaptophysin like 1)
- TACC2 (transforming acidic coiled-coil containing protein 2)
- TBL2 (transducin beta like 2)
- TCHH (trichohyalin)
- TES (testin LIM domain protein)
- TM9SF1 (transmembrane 9 superfamily member 1)
- TMUB1 (transmembrane and ubiquitin like domain containing 1)
- TRAPPC1 (trafficking protein particle complex subunit 1)
- TRAPPC6B (trafficking protein particle complex subunit 6B)
- TREX1 (three prime repair exonuclease 1)
- UHRF2 (ubiquitin like with PHD and ring finger domains 2)
- UQCRC1 (ubiquinol-cytochrome c reductase core protein 1)
- UQCRC2 (ubiquinol-cytochrome c reductase core protein 2)
- UXS1 (UDP-glucuronate decarboxylase 1)
- ZC3HC1 (zinc finger C3HC-type containing 1)
- ZNF516 (zinc finger protein 516)
